HESX1 (HESX homeobox 1)
Homo sapiens, ChEA3, ARCHS4 co-expression library

Content: the 300 genes whose expression follows the factor's most closely across public RNA-seq samples

Co-expressed genes (300):
POU5F1B, RPS27, LARP7, USP44, POLR3G, TERF1, CNMD, PTMA, SNRPF, L1TD1, CYP2S1, ZIC5, ERVMER34-1, SLIRP, ANKRD18CP, RPL39L, KNOP1, SINHCAF, SEM1, ZIC2, APELA, HSPE1, NOP10, NR6A1, SLC16A1,
SNRPD1, CKS2, ZFP42, SSBP1, VRTN, UGP2, SNRPG, HELLS, CRIPTO, ABRACL, NDUFS5, TMEM258, NDUFB4, SEMA6A, SSB, PFDN4, MRPS21, ATP5ME, ATP5MF, TCF7L1, EEF1E1, FZD7, NDUFA13, CNIH4, COXFA4,
DPY30, JADE1, PSMA2, LSM3, CKS1B, FKBP3, ROR1, H2AZ1, SNRPD2, TRIM71, MGST1, SNURF, SALL4, COX6A1, DPPA4, PSMA4, PSIP1, SNRPE, TIMM8B, SNRPN, RPS19, TMA7, RPS14, PBDC1, SARNP,
RAN, HHLA1, MT-CO2, NPM1, SLC7A3, RPL41, TRMT112, POLR2F, PRDM14, EXOSC8, JARID2, MSH2, LSM6, LSM5, RPL7, VASH2, MRPL13, NCALD, POLR2I, ATP5MK, TXNDC17, LIN28A, SOX2, SNRPC, HLA-DPB2,
RPL21, FEZF1, ZNF281, COX7C, SUMO1, NLGN4X, CDC26, BEND3, SFRP1, ADAMTS19, AASS, MTA3, ABHD12B, LDHB, PAICS, PHC1, CECR2, MRPL50, SET, MT-ATP8, MRPS18C, HMGB3, RPL31, SUMO2, PCLAF,
ROMO1, DNAJC19, SNRPD3, NDUFB1, PET100, NANOG, RAD51AP1, SEPHS1, UQCC2, RBPMS2, HAUS1, HMGN3, TMEM256, RPP30, HIKESHI, PRPF40A, RPL23A, MFAP2, MAD2L1, CRIP3, UBL5, COX5B, BNIP3P17, CENPU, SNRPB2,
XRCC5, PSMA3, MIS18A, EPHX3, TIMM13, CDC123, GGCT, DNMT3B, CRYGEP, PRDX1, MRPL51, PSMB5, MND1, NDUFC2-KCTD14, HMGB1, RPS4Y1, ELOB, CRIPTO3, C13orf42, ATP5PO, COA6, IDH1, UQCRH, TBCA, THYN1,
AK4, EPHA1, MRPL39, COX16, UQCR10, RPLP1, NDUFA3, RPL35A, SF3B6, BOLA2B, MRPL32, RPL34, TCEAL8, GULP1, CENPW, FGFR1, SALL2, EIF2S2, GMNN, RPL18A, PAWR, BANF1, LRAT, MRPS9, POMP,
SS18L2, MALSU1, ANAPC11, OIP5, NAE1, ENY2, CSRP2, ZNF121, RRP15, GINS1, KLHDC7A, ZNF738, DSCC1, SMPDL3B, HDAC2, CHCHD1, COX6B1, UGT3A2, QSER1, OSTC, NASP, SMIM26, BEX3, DGUOK, GINS2,
RPL15, WDHD1, MRPL20, ATP5IF1, MRPL33, ADH5, GTF3C6, ARL2, PRDX3, BCAT1, SYT6, RBX1, ATP5MG, TMEM97, PDHB, BCCIP, VRK1, CD24, FOXD3, SERF2, TPRKB, DCAF13, KIF20B, GPATCH4, SOX21,
TIMCC, H4C3, COX7A2, RPS29, MTF2, IGF2BP3, UQCC5, LIN28B, CIAO2A, MDH1, MAGOHB, SNRNP25, TCF15, RPS23, TOMM7, COA4, TMX1, UQCRB, SRRM1, PPAT, FAM162A, SERF1B, RPL9, RFC4, CENPK,
COMMD6, CEBPZ, BOLA3, NFYB, EIF1AX, CYCSP35, NDUFC1, ESF1, NDUFA6, RND2, NDUFAB1, FAM133B, CXADR, NDUFB3, OPTC, CHEK1, PIMREG, RPS20, RPL36, RFC3, MRPL42, RIDA, DEK, TATDN1, RPP21
